# mitochondrial morphology: abnormal

Organism: Nakaseomyces glabratus CBS 138
Source: Candida Genome Database phenotype annotations

The size, shape, or appearance of the mitochondria.

Genes whose perturbation gives this phenotype (4):
- ATP22 (Atp22p): null, haploid, classical genetics PMID:38242855
- ATP3 (F1F0 ATP synthase subunit gamma): null, haploid, classical genetics PMID:38242855
- GEM1 (ERMES complex Ca(2+)-binding regulatory GTPase GEM1): null, haploid, classical genetics, cells display shortened or collapsed tubular mitochondrial networks PMID:36836353
- MDM34 (ERMES complex subunit MDM34): null, haploid, classical genetics, abnormal globular mitochondria PMID:36836353
